microRNA set: R3HCC1L
Species: Homo sapiens
Database: miEAA, miRTarBase mature

microRNAs (1):
hsa-miR-152-3p
